# Mastitis

Organism: Homo sapiens
Source: DisGeNET, all sources
Class: Disease or Syndrome

Score 0.3 or more (1):
CXCR2

Score 0.1 to 0.3 (1):
TLR4

Score below 0.1, mostly text-mined (101):
- TLR2 (toll like receptor 2)
- IL6 (interleukin 6)
- TNF (tumor necrosis factor)
- SLC9A6 (solute carrier family 9 member A6)
- IFNG (interferon gamma)
- NLRP3 (NLR family pyrin domain containing 3)
- IL1B (interleukin 1 beta)
- CXCL8 (C-X-C motif chemokine ligand 8)
- LYZ (lysozyme)
- PLA2G1B (phospholipase A2 group IB)
- PTX3 (pentraxin 3)
- TGFB1 (transforming growth factor beta 1)
- ANGPTL2 (angiopoietin like 2)
- MIR15A (microRNA 15a)
- MIR223 (microRNA 223)
- A2M (alpha-2-macroglobulin)
- ABO (ABO, alpha 1-3-N-acetylgalactosaminyltransferase and alpha 1-3-galactosyltransferase)
- ALCAM (activated leukocyte cell adhesion molecule)
- CFB (complement factor B)
- CD14 (CD14 molecule)
- COL1A1 (collagen type I alpha 1 chain)
- CRP (C-reactive protein)
- CSF3 (colony stimulating factor 3)
- CYP1A1 (cytochrome P450 family 1 subfamily A member 1)
- CYP24A1 (cytochrome P450 family 24 subfamily A member 1)
- DOCK3 (dedicator of cytokinesis 3)
- SLC26A2 (solute carrier family 26 member 2)
- FGF2 (fibroblast growth factor 2)
- FGF12 (fibroblast growth factor 12)
- MTOR (mechanistic target of rapamycin kinase)
- GAST (gastrin)
- GABPA (GA binding protein transcription factor subunit alpha)
- GALNS (galactosamine (N-acetyl)-6-sulfatase)
- B4GALT1 (beta-1,4-galactosyltransferase 1)
- NR3C1 (nuclear receptor subfamily 3 group C member 1)
- HMGB1 (high mobility group box 1)
- HMGB3 (high mobility group box 3)
- HMOX1 (heme oxygenase 1)
- HSPA5 (heat shock protein family A (Hsp70) member 5)
- ICAM1 (intercellular adhesion molecule 1)
- IL1A (interleukin 1 alpha)
- IL2 (interleukin 2)
- IL6R (interleukin 6 receptor)
- IL17A (interleukin 17A)
- IRAK2 (interleukin 1 receptor associated kinase 2)
- ITGAM (integrin subunit alpha M)
- ITIH4 (inter-alpha-trypsin inhibitor heavy chain 4)
- JAK2 (Janus kinase 2)
- LPL (lipoprotein lipase)
- LPO (lactoperoxidase)
- LRP5 (LDL receptor related protein 5)
- LTF (lactotransferrin)
- MPO (myeloperoxidase)
- NR4A2 (nuclear receptor subfamily 4 group A member 2)
- NCF4 (neutrophil cytosolic factor 4)
- NFE2L2 (NFE2 like bZIP transcription factor 2)
- NHS (NHS actin remodeling regulator)
- PEBP1 (phosphatidylethanolamine binding protein 1)
- PKD1 (polycystin 1, transient receptor potential channel interacting)
- PLG (plasminogen)
- PPARG (peroxisome proliferator activated receptor gamma)
- MED1 (mediator complex subunit 1)
- PPBP (pro-platelet basic protein)
- RASA1 (RAS p21 protein activator 1)
- RPS6KA3 (ribosomal protein S6 kinase A3)
- SAG (S-antigen visual arrestin)
- SCD (stearoyl-CoA desaturase)
- CCL4 (C-C motif chemokine ligand 4)
- CXCL12 (C-X-C motif chemokine ligand 12)
- SET (SET nuclear proto-oncogene)
- TNFRSF1B (TNF receptor superfamily member 1B)
- TP53 (tumor protein p53)
- YWHAZ (tyrosine 3-monooxygenase/tryptophan 5-monooxygenase activation protein zeta)
- CAVIN2 (caveolae associated protein 2)
- DGAT1 (diacylglycerol O-acyltransferase 1)
- CD163 (CD163 molecule)
- MAP4K4 (mitogen-activated protein kinase kinase kinase kinase 4)
- RGS6 (regulator of G protein signaling 6)
- RASGRP1 (RAS guanyl releasing protein 1)
- SPINK5 (serine peptidase inhibitor Kazal type 5)
- PHB2 (prohibitin 2)
- UFL1 (UFM1 specific ligase 1)
- AMACR (alpha-methylacyl-CoA racemase)
- PLA2G2D (phospholipase A2 group IID)
- TNFRSF21 (TNF receptor superfamily member 21)
- ANGPTL3 (angiopoietin like 3)
- SIRT7 (sirtuin 7)
- CRLS1 (cardiolipin synthase 1)
- DEFB103B (defensin beta 103B)
- SIGIRR (single Ig and TIR domain containing)
- SIL1 (SIL1 nucleotide exchange factor)
- PAGR1 (PAXIP1 associated glutamate rich protein 1)
- ZC3H12A (zinc finger CCCH-type containing 12A)
- CYP2R1 (cytochrome P450 family 2 subfamily R member 1)
- PLB1 (phospholipase B1)
- MIR122 (microRNA 122)
- MIR142 (microRNA 142)
- MIR155 (microRNA 155)
- MIR182 (microRNA 182)
- DEFB103A (defensin beta 103A)
- SFTPA1 (surfactant protein A1)

UMLS: C0024894
